dystonia 28, childhood-onset
Homo sapiens, Rat Genome Database disease ontology annotations

A dystonia characterized by onset of progressive dystonia in the first decade of life resulting in gait upper limbs, neck, and orofacial region difficulties, elongated face with bulbous nose, some have abnormal eye movements and potential delayed motor and/or cognitive development with mild intellectual disability that has material basis in heterozygous mutation in the KMT2B gene on chromosome 19p13.

Identifier: DOID:0060936
Synonyms: DYT28
Parent terms: is a autosomal dominant disease; is a dystonia
Evidence codes: IAGP association of genotype and phenotype

Genes annotated directly (1):
- KMT2B (lysine methyltransferase 2B): IAGP from ClinVar; IAGP from OMIM; IAGP from ClinVar PMID:25741868; 4 more
